# pre-miRNA processing

Organism: Xenopus laevis
Source: Gene Ontology annotations
Aspect: biological process
Evidence codes: IEA electronic annotation; ISS sequence or structural similarity

A process involved in the conversion of a pre-microRNA transcript into a mature microRNA molecule.

Genes annotated directly (3):
- ago2.L (argonaute 2, RISC catalytic component L homeolog): acts upstream of or within, ISS; IEA
- lin28a.S (lin-28 homolog A S homeolog): acts upstream of or within, ISS
- lin28b.S (lin-28 homolog B S homeolog): acts upstream of or within, ISS

Genes annotated directly: acts upstream of or within, IEA (6):
- ago2.S (argonaute 2, RISC catalytic component S homeolog)
- dicer1.L (dicer 1, ribonuclease III L homeolog)
- dicer1.S (dicer 1, ribonuclease III S homeolog)
- drosha.L (drosha ribonuclease type III L homeolog)
- tarbp2.L (TARBP2 subunit of RISC loading complex L homeolog)
- tarbp2.S (TARBP2 subunit of RISC loading complex S homeolog)

Identifier: GO:0031054
Synonyms: pre-microRNA processing
Parent terms: is a miRNA processing
